Organism: Homo sapiens
Source: Harmonizome dataset CTD Gene-Disease Associations
Set type: disease
Association: gene-disease associations by manual literature curation
Measurement: association by literature curation

Genes (96):
DRD3, DRD2, FOSB, KCNH2, HTR2C, PRL, FOS, SLC22A2, TAC1, CASP3, ARC, CYP3A4, CYP2D6, GDPD3, BDNF, SLC6A4, DRD1, EGR1, TH, PENK, NPY, CAT, ADORA1, MAPK1, GABRA1,
HTR2A, SLC18A2, INHBE, SLC6A3, CRH, ABCB1, DEPP1, SERPINA3, MAPK3, LSS, SLC2A3, TAGLN, CREB1, HTR1A, POMC, JUNB, FABP1, CYP2C19, GDNF, PDYN, NUPR1, DRD4, GAD1, BAX, WIPI1,
TNF, GABRG2, FNDC4, GFAP, HOMER1, SLC6A2, KCNJ6, AP1S1, RGS4, NTS, SREBF1, NR3C1, INHA, SOD1, NTRK2, GRM1, MBP, DCAF8, ASAH1, COMT, NR0B2, SREBF2, CASP7, PRKCB, HTR1B,
ASNS, DUSP1, PRKCZ, JUN, BCL2L1, CNR1, BCL2, TAAR1, HMGCS1, EIF4B, GSK3A, HPN, CREM, CYP1A2, NR4A1, GOT2, PRKACA, GSK3B, CTNNB1, GRIN2B, IL6

Gene list: Impulse Control Disorders
Link: http://ctdbase.org/detail.go?type=disease&acc=MESH:D007174
